Organism: Sus scrofa
Source: Gene Ontology annotations
Aspect: biological process
Evidence codes: IEA electronic annotation

Genes annotated directly (1):
- NCK1 (NCK adaptor protein 1): involved in, IEA

Further genes annotated to more specific terms (1):
- DNAJC3 (DnaJ heat shock protein family (Hsp40) member C3)

GO term: regulation of translation initiation in response to endoplasmic reticulum stress
Any process that modulates the frequency, rate or extent of translation initiation, as a result of endoplasmic reticulum stress.
Identifier: GO:0036491
Synonyms: regulation of translation initiation in response to ER stress
Parent terms: is a regulation of translation in response to endoplasmic reticulum stress; is a regulation of translational initiation in response to stress
Child terms with annotated genes: positive regulation of translation initiation in response to endoplasmic reticulum stress (1)
